Organism: Homo sapiens
Source: DISEASES (Jensen lab), knowledge channel; confidence from 1 to 5

Genes annotated directly: confidence 5, MedlinePlus (45):
SLC25A22, ALG13, ITPA, TBC1D24, KCNB1, GABRA1, ATP1A3, SCARB2, PNKP, KCNQ3, QARS1, PLCB1, GABRG2, KARS1, CLCN2, HCN1, SCN8A, WWOX, EFHC1, GABRB1, CSTB, CDKL5, JRK, ALG3, SMC1A,
CACNA1H, DNM1, SLC12A5, SCN1A, CACNB4, AIMP1, EPM2A, NHLRC1, PRICKLE1, PIGA, CHD2, FOXG1, GABRD, GABRB3, ARX, KCNT1, KCNQ2, BRAT1, SCN2A, STXBP1

Further genes annotated to more specific terms (14):
MT-TS2, SLC35A2, MT-TK, MT-TL1, TWNK, MT-TP, MT-TH, ATN1, ASAH1, POLG, MT-TS1, NDP, MT-TF, MT-TT

Term: electroclinical syndrome
An epilepsy that is a group of clinical entities showing a cluster of electro-clinical characteristics, classified according to age at onset, cognitive and developmental antecedents and consequences, motor and sensory examinations, EEG features, provoking or triggering factors, and patterns of seizure occurrence with respect to sleep.
Identifier: DOID:0050701
Synonyms: electro-clinical syndrome
Parent terms: is a epilepsy; is a syndrome
Child terms with annotated genes: neonatal period electroclinical syndrome (31); infancy electroclinical syndrome (1); variable age at onset electroclinical syndrome (17); absence epilepsy (16); developmental and epileptic encephalopathy (30)
